microRNA set: PR-DUB complex (GO:0035517)
Species: Homo sapiens
Database: miEAA, GO Annotations indirect mature

microRNAs (135):
- hsa-miR-6726-5p
- hsa-miR-149-3p
- hsa-miR-5591-5p
- hsa-miR-1-3p
- hsa-miR-16-5p
- hsa-miR-4425
- hsa-miR-4743-3p
- hsa-miR-1909-3p
- hsa-miR-6875-3p
- hsa-miR-4659b-3p
- hsa-miR-6830-3p
- hsa-miR-195-5p
- hsa-miR-4779
- hsa-miR-7974
- hsa-miR-6715b-3p
- hsa-miR-1207-5p
- hsa-miR-708-3p
- hsa-miR-200c-3p
- hsa-miR-4270
- hsa-miR-4271
- hsa-miR-7150
- hsa-miR-484
- hsa-miR-30c-2-3p
- hsa-miR-7844-5p
- hsa-miR-4489
- hsa-miR-31-5p
- hsa-miR-4441
- hsa-miR-4728-5p
- hsa-miR-939-3p
- hsa-miR-6783-5p
- hsa-miR-3122
- hsa-miR-141-3p
- hsa-miR-6779-5p
- hsa-miR-221-3p
- hsa-miR-6090
- hsa-miR-502-3p
- hsa-miR-6512-5p
- hsa-miR-4747-5p
- hsa-miR-6845-5p
- hsa-miR-193b-3p
- hsa-miR-6849-5p
- hsa-miR-5002-5p
- hsa-miR-128-2-5p
- hsa-miR-3190-3p
- hsa-miR-4465
- hsa-miR-767-5p
- hsa-miR-30c-1-3p
- hsa-miR-4437
- hsa-miR-6510-5p
- hsa-miR-200b-3p
- hsa-miR-3689a-3p
- hsa-miR-200a-3p
- hsa-miR-29a-3p
- hsa-miR-6780b-5p
- hsa-miR-7-5p
- hsa-miR-877-3p
- hsa-miR-548g-3p
- hsa-miR-4283
- hsa-miR-1305
- hsa-miR-6780a-5p
- hsa-miR-6077
- hsa-miR-128-1-5p
- hsa-miR-26b-5p
- hsa-miR-93-3p
- hsa-miR-20a-3p
- hsa-miR-920
- hsa-miR-4725-3p
- hsa-miR-511-5p
- hsa-miR-5196-5p
- hsa-miR-331-3p
- hsa-miR-6835-5p
- hsa-miR-6762-5p
- hsa-miR-1321
- hsa-miR-2861
- hsa-miR-1229-3p
- hsa-miR-3663-3p
- hsa-miR-6513-5p
- hsa-miR-378g
- hsa-miR-26a-5p
- hsa-miR-30b-3p
- hsa-miR-3120-3p
- hsa-miR-29b-3p
- hsa-miR-4674
- hsa-miR-6788-5p
- hsa-miR-525-5p
- hsa-miR-3681-5p
- hsa-miR-4495
- hsa-miR-3689b-3p
- hsa-miR-6754-5p
- hsa-miR-3187-3p
- hsa-miR-6785-5p
- hsa-miR-182-3p
- hsa-miR-15a-3p
- hsa-miR-4659a-3p
- hsa-miR-676-5p
- hsa-miR-4756-5p
- hsa-miR-3675-5p
- hsa-miR-326
- hsa-miR-1297
- hsa-miR-29c-3p
- hsa-miR-6883-5p
- hsa-miR-498-5p
- hsa-miR-1227-5p
- hsa-miR-3147
- hsa-miR-4739
- hsa-miR-3689c
- hsa-miR-887-5p
- hsa-miR-6722-3p
- hsa-miR-26b-3p
- hsa-miR-4652-3p
- hsa-miR-15b-5p
- hsa-miR-3173-3p
- hsa-miR-548av-3p
- hsa-miR-544a
- hsa-miR-450a-1-3p
- hsa-miR-661
- hsa-miR-597-3p
- hsa-miR-6891-5p
- hsa-miR-15a-5p
- hsa-miR-6827-5p
- hsa-miR-1273h-5p
- hsa-miR-3913-5p
- hsa-miR-4533
- hsa-miR-152-5p
- hsa-miR-4260
- hsa-miR-378a-5p
- hsa-miR-6732-5p
- hsa-miR-185-3p
- hsa-miR-218-5p
- hsa-miR-4736
- hsa-miR-4463
- hsa-miR-4763-3p
- hsa-miR-4300
- hsa-miR-520a-5p
- hsa-miR-429
